Organism: Xenopus laevis
Source: Alliance of Genome Resources disease annotations
Evidence codes: IEA electronic annotation

Associated genes (16):
- c3.L (complement C3 L homeolog): marker via orthology, IEA based on C3 (Hsa)
- c3.S (complement C3 S homeolog): marker via orthology, IEA based on C3 (Hsa)
- cacng4.L (calcium channel, voltage-dependent, gamma subunit 4 L homeolog): marker via orthology, IEA based on CACNG4 (Hsa)
- cacng4.S (calcium channel, voltage-dependent, gamma subunit 4 S homeolog): marker via orthology, IEA based on CACNG4 (Hsa)
- dram1.L (DNA damage regulated autophagy modulator 1 L homeolog): implicated via orthology, IEA based on DRAM1 (Hsa)
- dram1.S (DNA damage regulated autophagy modulator 1 S homeolog): implicated via orthology, IEA based on DRAM1 (Hsa)
- gata5.L (GATA binding protein 5 L homeolog): implicated via orthology, IEA based on GATA5 (Hsa)
- gata5.S (GATA binding protein 5 S homeolog): implicated via orthology, IEA based on GATA5 (Hsa)
- gpx3.L (glutathione peroxidase 3 L homeolog): marker via orthology, IEA based on GPX3 (Hsa)
- gpx3.S (glutathione peroxidase 3 S homeolog): marker via orthology, IEA based on GPX3 (Hsa)
- ifngr2.L (interferon gamma receptor 2 (interferon gamma transducer 1), gene 1 L homeolog): implicated via orthology, IEA based on IFNGR2 (Hsa)
- ifngr2.S (interferon gamma receptor 2 (interferon gamma transducer 1), gene 1 S homeolog): implicated via orthology, IEA based on IFNGR2 (Hsa)
- pten.L (phosphatase and tensin homolog L homeolog): marker via orthology, IEA based on PTEN (Hsa)
- pten.S (phosphatase and tensin homolog S homeolog): marker via orthology, IEA based on PTEN (Hsa)
- rora.L (RAR related orphan receptor A L homeolog): marker via orthology, IEA based on RORA (Hsa)
- rora.S (RAR related orphan receptor A S homeolog): marker via orthology, IEA based on RORA (Hsa)

Disease: acute myocardial infarction
Identifier: DOID:9408
Parent terms: is a myocardial infarction
